KLF16 (KLF transcription factor 16) (part 2 of 3)
Homo sapiens, TFLink, small- and large-scale evidence

Targets, continued:
MLXIPL, RBM10, KLC4, ZFYVE16, NOL9, PLK2, DRAXIN, POLD2, BPNT2, GATAD2B, PDAP1, LCN10, KANK1, KIRREL3, PPP1R15B, TGFBR2, COPB1, PPP6R2, CYB561D2, ALYREF, LMBRD1, JPT2, UAP1, OGFOD2, MFSD8,
SPDYC, PPP1R35, TAB3, NPIPB2, UBL3, USP24, BTBD10, NUP43, UBL7, SOX7, ITSN1, POU3F2, GRINA, PHKA2, MLST8, TRIM58, MAP3K11, FRAT1, NPTN, RNF40, MGRN1, E2F2, ICAM2, RXFP3, A2M,
PPIL4, EXO1, TMEM50A, AGK, RCCD1, USP45, CLU, TMEM181, GRPEL2, COG8, NPM3, MED6, KPNA6, NDUFS3, NUDT4, TMEM192, LRRC57, FAM227A, FXYD5, SMARCD1, KLHL11, KCTD10, PFN2, BAX, RABGAP1L,
GLB1, DNAI1, OBSCN-AS1, RAB3GAP1, NUP155, PDE2A, TMEM60, PACRG, CD99, PAFAH1B3, ROR1, TMC4, WASHC5, DENND4A, DDX39A, USP31, PLEKHA7, LAP3, RNF126, TXNDC17, TOP3B, ANPEP, GPX1, ZNF740, ARHGEF40,
STAP2, DHX36, ZDHHC18, JMJD4, CLPB, C1QL1, UHRF2, PLEKHA6, PACS1, SLF1, VRK3, POLH, TDRKH, RPS12, HNRNPAB, HOXD8, ADGB, ZNF101, HELB, ORC1, ANKAR, ABHD6, AAMDC, C1orf21, UTP3,
RPL36AL, DPAGT1, ARL6IP4, FOSB, ADGRG7, SLC38A6, LSM12, RBM27, CBLN3, FDX1, AP3B2, CCNL1, RHCE, ITGB1BP1, LRRC8B, LSR, PXT1, PTGR3, PCOLCE, ZNF530, STUM, SMPD2, WDR83, TF, NUP153,
CSRP1, CCPG1, TERF1, ZNF644, VPS39, MCAT, EXOG, ZNF773, PAPOLA, RGL2, SLC7A11, CPED1, DNAJA2, CA11, ASXL2, UNC93B1, REV1, ANKRD23, SPMIP6, TYMP, SHTN1, TM2D1, SSNA1, RPL37, KAT8,
REG4, APPBP2, DESI2, MAN2B1, SERTAD2, HES6, PIGO, THYN1, MAB21L4, TTC9C, RMDN1, COPS2, MOSPD3, FCER2, DPF2, RTN4R, SYP, HJURP, FNTA, PBX1, SLC33A1, LGALS8, FMC1, SLC25A40, SLC30A6,
RNF167, PHF3, RAB13, SETDB2, FN1, NDFIP1, PPM1H, COX6C, ELP2, SCNN1G, KATNA1, CIT, MYO5B, SRRD, TMEM70, CASP10, ORMDL3, SH2B3, TBX6, CLHC1, YPEL4, DYNLRB2, OGT, MSH5, LENG8,
TUBB4B, MPRIP, SEZ6, ZBTB34, CCDC88A, CXXC5, PSMG3, TNPO1, YIPF7, ZNF350, ZNF780A, SWT1, TBC1D15, CRY2, CPSF3, SMIM20, ATF7-NPFF, ARF3, UBXN8, ITGB1, STRN4, PLAUR, PAQR4, ALG11, SP7,
NAA40, FKBP4, VPS28, SOCS4, CDKAL1, CUL1, SEMA3D, EIF5, MTX2, MATK, TCEANC, SETD1A, MEGF9, COQ8A, GPS2, CDC42SE2, RAB5B, VTA1, ZNF784, RHOG, TRAPPC14, ERI2, CSNK2A1, BRD2, SRR,
SSH1, MTERF3, IGHM, EIF2AK4, POLE3, MAPK8IP1, CTNNA1, HOOK2, TTL, SERINC4, LBR, GDAP2, ZCCHC4, TMEM177, BCL6, DCP1A, NAGLU, ZDHHC9, UTRN, PRDM10, SUGP2, VAX2, ANKS1B, SLC6A4, POLR2L,
PGS1, CHCT1, SERPINB1, CILP, CHDH, SINHCAF, EZR, TMEM63A, ATG5, MRPL46, F8, PPM1G, SPRYD4, MBTD1, ELF1, ATP5MF, SHANK2, CREBZF, PHAF1, ZNF277, USF2, INIP, ENKD1, MAPK1IP1L, MTX1,
PSMD9, ZGPAT, ZC2HC1A, SUV39H1, EEIG2, OAZ1, ZNF136, TM2D2, TUFM, C1orf35, PRKAG1, LIG3, SEC22B, COQ3, PIGZ, CGB1, WDR70, ZDHHC14, SLC16A9, LTV1, NUP107, MYO1D, CHMP3, CSHL1, ABCC3,
DAB2IP, RPL36A, SGPL1, APOA1, WDR11, GNA12, SLC25A45, TAFA2, TYW1B, ZNF296, EYS, VSIR, IKBKG, RAI14, TPRG1L, C1orf54, ARHGAP1, MYORG, MRPS18B, NFATC4, KPNA4, HDAC7, CDKL4, COL8A2, S100P,
SBNO2, ZFYVE26, INTS5, CGGBP1, METTL13, NAP1L4, IPO7, PPP1R8, TIMM10B, FRAT2, CELF1, DESI1, RNGTT, TYMS, PDCD5, XYLB, RPL14, DDX41, HIF1A, HDGF, BCORL1, SPTY2D1, SNRPG, DGKD, PGCKA1,
DERPC, RAD18, NPY1R, ITGA5, GALE, SLCO2B1, POGLUT1, STX3, RAB1A, TVP23B, ZBTB26, KLHDC8B, BPTF, CHAC1, PLVAP, MMUT, ZBTB45, HYCC2, MED13, IER5L, ONECUT2, MPDU1, NDUFV1, PYGO2, PPP2CB,
INTS1, RAB10, SLC27A3, PGF, KAT6A, DDN, SLC36A4, EXOSC5, LIMS2, HEMK1, ZCWPW2, ANKRD62, DLK2, RHBDD3, ST8SIA6, TDP2, DLX4, IGF1R, EEPD1, SRGAP2, ZSWIM3, PCM1, RASL11A, C1RL, EBNA1BP2,
AUNIP, RRP12, IGF1, KNL1, COL9A2, RIOK1, S100Z, MBD3L1, ABCD4, POLR3A, CHRNA5, TCP1, MOB3A, PTPRK, TRIAP1, GLIPR1L1, IQSEC1, TXLNA, GPR155, CHMP4A, UQCRH, LPCAT3, L3MBTL3, SCD, RRP15,
ST6GAL1, RPL32, THUMPD1, PKDCC, CECR2, ELOVL2, TRAFD1, RBM28, SLC33A2, ZBED6, MRPL1, METAP1D, LRCH4, PMS2, AKAP19, CENPT, MTERF4, ESS2, GRAP2, FKBP7, RNASEK-C17orf49, UQCC4, TATDN3, CYB5D1, MAT2B,
KCNB1, PDIA4, CCDC85A, C1orf52, THSD4, KCTD5, ZBTB41, CARTPT, HPS3, AKAIN1, AKT1S1, APOC1, RPL22L1, PARP10, SFPQ, HERC3, ZAP70, THAP1, VPS45, YBX2, DECR2, DEPDC1B, SMIM10L2B, IFT52, ZNF544,
DDX27, SEC24A, NELFB, EAF2, CRKL, PTCD1, DUS4L, PIGW, NUDT17, CCR10, MEF2B, DLL3, ZNF799, ANKRD12, UROD, RESF1, EXOSC6, SYNCRIP, SMG6, NOXA1, CIPC, SAV1, PTDSS1, CEP131, RAPH1,
LRRC8A, FAABTP, TRABD2B, FYTTD1, ZFAND1, C19orf53, CNOT10, EIF1AD, ANKRD46, SRXN1, TTC39A, RPL26, ZC3H11A, TPP1, AIRIM, RAB28, SF3B4, L2HGDH, MARK2, GSTM4, CD274, PLCG2, NBPF14, FANCM, PPP1CC,
MED13L, CYP2U1, KCNK7, NDUFS1, MRPL4, INTS7, NXT2, NES, PPWD1, TIGIT, FBXO25, HERC5, POC5, ARHGEF39, ANKRD28, AP5M1, PRR11, ATE1, SERINC1, GPT, WDR31, SLC60A2, AGBL3, ZFP82, RPS4Y1,
TOR1A, ZNF143, STRADA, PNPLA8, NARF, CDK2AP2, HNRNPA3, USP40, ATP5F1A, MAP4, BSDC1, NUP35, WDR41, SLC35A5, NOC2L, GIPR, SRRT, PRPH, STMP1, ACTL6B, MCEE, WBP1L, PSMC3, FUBP3, CENPS,
QTRT1, INAFM1, SF3A2, MTIF2, THAP7, PISD, ARL17A, RPL27, RBM34, DUSP11, UBE2V1, RNF19A, NOSIP, NEMP2, GLRX2, CTDSP1, FPR1, BZW2, ZEB2, NPDC1, GARRE1, ZSCAN32, SAMD8, SALL2, MEX3D,
ZNF763, SKIDA1, TIPE1, NME2, MFSD12, BRWD1, ATP6V1B2, PHF10, TIPARP, E2F1, INTS2, RNF41, GRIN1, XTBD1, HPR, AJUBA, MMS19, MYL6B, POU3F1, IL17RC, CYCS, SAXO1, STT3B, PFDN4, RUVBL1,
TULP4, MAP3K5, TRIB1, TMEM79, ARFGAP1, EDRF1, HECTD3, PPP1R15A, DEGS1, PRDM8, TXNIP, FRA10AC1, MUS81, ZSCAN16, H2AZ1, UBE3B, SETBP1, FAM177A1, TRAM2, SPIN3, KIF2C, GART, SOX18, MYO3A, DEF8,
ELMO2, POGK, UGP2, ELP1, DYNLL1, FANCD2, ATP5F1C, ADSS1, MARCHF10, SMC4, DDA1, CEP55, MSANTD3, CDC42EP2, RBM17, BTBD18, KRIT1, BMP4, MAP2K7, UBE2R2, SLC17A6, AARSD1, NIPA1, CYB5B, RHBG,
GNPNAT1, RNF44, WASL, GALK2, DAGLB, PDIK1L, ODC1, CDC6, FHL3, TRPC4AP, ZNF234, PBRM1, VWC2L, DOK3, LNX2, CNEP1R1, ATG4A, H6PD, ANO10, PWWP3A, ZNF599, CES2, SDC4, VDAC1, ACOT1,
UXT, MPG, NUP37, PTPN4, BRAF, ACSS3, REPIN1, SNAP29, ANKRD20A4P, FBXL9P, TP73, BICRA, MND1, DFFA, RPL4, EVI5L, FBXO34, NUDT8, ATP6V1H, GFI1B, CALR3, TMEM44, PIH1D1, PRR4, PSTK,
FIRRM, VPS11, CLASP1, HSF4, MIDN, PRKCB, MPP1, FBXL2, UPF3B, MXRA7, ATG3, RNF31, HTR5A, MSH2, UIMC1, TIGD2, IKZF3, EOGT, LUC7L, GLG1, TLE2, DYNC1H1, CCT7, KHK, HMGB3,
GAB3, FAM193B, MOGAT3, AAGAB, PFKFB3, AGT, ARMC9, IFT20, STX1B, JADE1, TDRD3, H2BC21, ADAMTS3, WDR47, INCA1, PRKD1, VILL, SH3D19, ARHGEF37, MAFA, ECE2, NUDC, ZNF207, NUDT1, TRGV2,
ARAP1, APBA1, CEP170, TBCK, ACOX2, PDGFB, RALBP1, TMEM9, VPS51, NR6A1, STPG1, DNPH1, DHRS13, PMPCB, CEP350, EPB41L4B, RAB9A, EEF1A1, TMEM183A, CEP135, MED28, POLR2D, TECPR2, IDUA, FKSG59,
METTL2A, SLC25A19, LRMDA, DTYMK, ARMC1, PTK2, TMEM205, NAMPT, TXNRD1, KDSR, GDF9, CPLANE2, ATAD2B, DNAH11, MRPL51, MAP4K3, MRPS2, METTL1, ATOX1, MTARC1, DRC4, TMBIM1, TMEM106B, HEPH, SEC62,
ZNF747, GRIFIN, SH3BGRL3, PPT2, CATSPERG, ZNF396, HMBS, RPP21, CALM1, GRK4, GPSM2, GTF2B, ELOVL6, ZFP14, TEX48, FMNL1, FRY, KIF1C, CA8, BCL2L13, CD59, DVL2, CALM3, KCNH6, RPL22,
TEX14, HS3ST2, CSNK1G3, TOR4A, SIVA1, DNM1L, KDM4D, FAM133B, WDR5, NIPA2, CDC40, NFIX, AFDN, PPIE, TEX53, DGCR8, MED18, CTNNBL1, ZNG1E, ENO3, SLC24A1, STX6, JOSD1, AP3S1, ICE1,
STK32C, MEX3C, PIM3, DHRS7B, HEXB, MED22, CSRNP1, ASPHD1, TCF7L2, CCDC34, ABCC5, MAPKAPK3, MGME1, OGFRL1, ARID5B, CHP1, PLA2G6, SNRNP200, FCHSD2, HSD11B2, CA13, PUS1, NKTR, ARRDC3, HERC4,
CCDC18, SRBD1, GOLIM4, TICAM2, ZBTB43, ZFYVE28, COL6A5, PTCH1, IGBP1, RAD23A, OTUD5, CIAPIN1, MAP2K3, TXNDC11, SHC2, RPS27A, WASF1, ISCU, ZWILCH, PRAME, RANBP2, ST7, GSPT1, SELENOI, RNF6,
NEMP1, PCDHGB1, ZNF565, AKAP12, ZNF318, KCTD14, RCOR1, EIF1B, THBS3, GFRA2, IER5, BASP1, PARL, STAU2, EIF4EBP3, RXRA, PDK4, CHTF8, GNE, ZNF596, AP5S1, LTBP4, ZNF45, PLEKHJ1, SIRT2,
BBS12, HEXIM1, ATP5MF-PTCD1, RAB39A, CSNK1E, ABCA2, ALOXE3, DNAJA1, GPR107, LRP10, GABRE, ZNF862, SAMM50, FRG1, AKAP3, CDC7, ACAP3, PHTF2, CHSY1, CAD, CDIPT, ZSWIM7, BZW1, FGF21, DCPH1,
ADAM11, CNTNAP5, CARHSP1, GNPTG, SERPINA11, GPBP1L1, TOB1, DHDDS, PLCG1, GRIN2A, TRPM4, ANKRD65, CRHR1, NARS1, FDFT1, PTPN23, GFM2, NID1, TCF4, DNAJB12, PDS5B, SYNDIG1L, RBCK1, KIAA2013, CCDC42,
BET1L, KMT2E, PARP2, HMX3, ABCB10, NXN, PPARD, C1orf74, GZF1, YTHDF2, ZNF629, SPPL2A, ATP5MK, FEZ1, PAXX, DPM2, CNBD2, ATF7IP, SGCE, ZNF605, PAN2, LRCH3, ALS2, GRAMD1A, SEMA3G,
TTC5, ARFGEF2, CAPN10, LRP4, PPIB, PIP4P2, PRKCG, POC1B, S100A1, GVQW3, FHL2, IGDCC4, EEF1D, LYPLAL1, NDUFB6, GPAT3, SPG7, VPS13D, SMIM13, ATP6V0D1, HELZ, MYLIP, C2orf92, CAMLG, TRIM9,
SNAPC4, IFT38, PANK1, ARID1A, B3GAT3, RAB18, GLRX5, TAS1R1, ZNF768, XPO5, URGCP, TMEM131, RITA1, ERLIN1, MAST1, NKAIN4, ZNF593, FCHO2, HEBP2, MFSD11, ADGRE3, PIN1, SND1, CCDC61, AEN,
AKAP8L, MCM4, LZTFL1, ABCE1, ANG, MRPS16, EEF2KMT, GTF2E2, ATXN2, PABPC1, BEX4, CYRIB, SAMD4A, AP1G2, BAZ2A, FBXL20, PLPP6, TSHZ2, POLR3F, LYSET, SHCBP1, DNTTIP2, SH3GL1, GTF2H5, CAT,
ACOT8, REXO4, PLOD2, PLEKHH1, DROSHA, ZNF205, MMP25, CPPED1, TMEM150A, ASDURF, ALDOA, ACAP2, MBD5, PLS1, BCAP31, ACTN1, MAZ, PHF23, KANK2, TMCC2, CANT1, LITAF, INO80E, APOL2, ADD2,
GFUS, SPECC1, TLNRD1, CLCN3, ZFAND5, ILK, C9orf72, SEC14L2, PRR5, NCAPG, SMG8, SLC25A35, SMOX, SCRN2, H1-4, PMPCA, RPLP0, FNBP1L, TEX261, RNF215, ETFRF1, KCNJ10, OTUD4, CWF19L1, ELAVL2,
ZNF557, POLD3, RPLP1, ESYT2, MAFF, NTAQ1, ABLIM3, ABHD11, ZNF805, NKIRAS1, DUS2, FANCC, TAF1C, COXFA4L3, DMXL1, JUNB, UBALD2, FNDC3B, ANKS6, IL1RN, GET4, TENT2, RIF1, GSPT2, FGL1,
DPH5, SSC5D, PCDHB13, DGCR6L, RBP4, AVL9, CFAP68, DGKA, RAD23B, SERINC2, DPP3, RFX1, ZNF746, VPS4A, WDR72, CLDN7, SMOC1, CENPL, ACD, GSDMD, LIMD1, DHRS4, MPND, CRIP2, KCTD13,
FA2H, DNAJC13, ZNF778, LGALS2, PLEKHF2, ARL1, ADM, SVOP, RPL27A, PDK2, GPR35, KCTD11, MEIS1, AKTIP, TTBK2, PRKN, TP53I11, GGN, ABI1, BCL2L1, FAM174C, PSME4, CFAP65, ACYP2, ANKRD13C,
RPL36A-HNRNPH2, VPS54, ZNF106, FBXO45, KBTBD4, ST13, NAA15, RAP2A, FKTN, ZNHIT1, CTSA, AHNAK, TFR2, PHF13, COL4A5, ATG4C, ARRB1, SPTLC1, PLEKHA8, TOP1MT, PKN2, BAHCC1, MTARC2, DGKQ, HYAL2,
COPS3, NOS3, ZNF487, ACSF3, RGCC, PAPSS2, MAPRE2, PITPNM3, CUL3, RBM42, ARHGEF12, CHD1L, GREB1, TREX1, GCH1, ACTR5, DPYSL2, MAFK, ZSCAN22, PNP, PTGES2, ANKRD16, GRK6, ZNF346, SUB1,
MPHOSPH10, DNAAF5, RBM4, PDE12, BNIP3, MEPCE, CAST, UBE2G1, ATAD3B, EARS2, RPS9, HEMGN, MED10, HOXD10, POU2F1, ADAM9, NTMT1, ZC3HC1, ANXA4, APOA2, APMAP, GPT2, ALG6, TNFRSF10D, YJU2,
COPS7B, GSTCD, S100A13, TRIB3, ITGA2B, PWWP2B, ITFG1, EPG5, KMT2D, TBX15, PCSK7, CPSF2, ZNF268, ART1, MST1, SACK1A, AXL, TSR1, FBXO43, CKB, ELL, F3, DNM1, GXYLT1, CETN3,
TMEM214, FILIP1L, COA1, KDM5B, COG7, RANBP9, HTT, NMNAT1, BICD1, ADRA1A, AHRR, EPB41L5, SMARCAD1, MAMDC2, POFUT3, STXBP4, IPO11, ZNF788P, ABRAXAS1, PNISR, FLAD1, CDR2L, PIGA, PIAS1, TFAP4,
UFL1, FBXL17, ADAM15, SRSF4, SSBP1, VPS16, TLL2, ACSL5, ASCC2, EXPH5, PLEKHG5, ELP3, SMG1, ASIC3, TZMP1, RRP9, HASPIN, CLDN6, SPTBN4, MEF2A, SYT4, CKS1B, CCL27, KPTN, SAMD3,
POLR1H, FZD4, MVB12B, SLC2A4RG, SYVN1, CWC22, CLPX, UPK2, ZBTB9, CENPA, PPP1R16B, ZNF212, SCN2A, GADD45GIP1, UBFD1, FBXW5, ZNF322, EIF1, ENKUR, CNTNAP1, EIF3F, UBE2B, MBTPS2, SNAI1, ACSM1,
PRKDC, PUF60, CCDC186, SP5, RNASE4, SLC39A3, TRMT6, RSPH3, MAP3K13, HMGN4, DPH1, CCDC144A, TIMM10, WNT1, HYAL4, PKD1, DDB2, NIT1, WNK4, CPNE3, RNF169, CFAP119, SMYD2, CLK1, OAZ3,
TMEM116, TRAPPC12, FOXA2, TOR1B, GRAMD1B, NRARP, NECAB2, MDN1, SEC61G, ATAD2, SYCP2, SMUG1, TMEM168, RFX2, WSB1, ITPKC, STK40, WWOX, NDST2, GNAL, CNBP, C19orf38, COPS9, SYT8, ZNF138,
EID2, MAPK1, UBR7, ZFP30, ZNF223, SENP7, ADGRB3, ZBTB38, UMAD1, KIAA0753, COA6, ARRB2, RPL19, ZMIZ1, TMEM209, SLX9, IRF3, HMGA2, IGHMBP2, KANSL3, CDC123, EMG1, CHEK2, IL5RA, NEIL1,
ACY1, SMC1A, TNKS2, DHCR7, PCSK9, CFAP53, CD37, RSRP1, ATXN7L2, IGSF23, ZNF787, SNTG1, MADCAM1, MED21, MORF4L2, CNTN2, DPH3, FNTB, NOCT, PPM1F, SFXN4, MICB, RWDD1, SPSB3, VTN,
BOLA1, ABCA7, HSD17B11, ZCCHC2, NCOA4, SAR1A, MAOA, SPATA33, RPL34, PIP5K1B, ERBB2, CEP85, FZR1, CNNM2, EOLA2, NCOA3, CHST15, EIF3H, RPS3A, RPL10A, TMEM222, RNF220, POTEF, TFEB, PLD6,
BCOR, SLC10A7, WDR25, BUB1B, TECPR1, CHST8, SNRPE, LTA4H, CDC25C, RBBP4, BRCA1, POLM, SCFD2, TLE6, RFC1, SLC25A25, CCNC, LMO1, CTNS, AAMP, FBXW7, EHHADH, CDCA3, C19orf12, ZNF765,
PTTG1IP, EIF4E3, TAF11, RGS12, HMG20B, PLD3, PPFIA1, RNF38, ALG8, TMEM245, SRSF5, POLDIP2, DNAJC19, ST3GAL5, C6orf47, FBXO41, ARHGEF17, RPL3, TENT5B, ST3GAL4, BCL7C, DEPDC4, PARP12, BMPR2, TGFB1,
ATP6V0B, ZNF682, PIPOX, PDE4C, NXPH1, TOP1, RPL41, CDC27, RRS1, TRBV14, FERMT2, GNB5, GATA6, KLHL32, UFSP1, GP1BB, EXOC1, ANKRD36B, PC, SRSF10, SRA1, U2SURP, AGPS, TMT1B, DTD1,
ACER2, NSL1, KLLN, CEP128, GAD1, ROBO1, ADCY6, MRPL19, DDHD2, TESK2, RTRAF, MAPK9, EIF3M, SLC22A23, AFG2B, ZNF354B, NAA35, EXOSC7, ACP2, FGF8, ESPL1, EFNA1, CACNA2D4, EPHB4, PDCD6IP,
INPP5A, COMMD9, ASXL3, THOC2, GCNA, BCKDK, DMKN, TRIM37, AGFG2, TRADD, LACC1, POLD1, IGFLR1, NRTN, ATP8B2, LAMC1, PALB2, FBXL5, C11orf68, PLCH1, LIN9, PPM1M, TRAPPC6B, VKORC1L1, NT5C2,
NME6, LRRCC1, EFHB, DNAAF9, RAB5A, SH3KBP1, ZNF789, ZNF850, ABHD14B, SLC14A1, TWSG1, POLR1B, ATP1B3, CSNK2A2, CDYL2, MLEC, ATF3, WWC2, GID8, HSPA4L, DDX31, LTN1, SCYL1, RUSC2, GPR108,
RTN4, WDR62, ASGR1, MYBPC1, TSLIG1, APBA3, PLLP, FBXL14, KANSL1, GTF2A2, UBASH3A, TNS2, ATG10, LAMP1, POC1A, SLC8B1, RETREG2, LBHD1, SLC6A8, KAT2B, SDF4, RAB5IF, GDPGP1, GINS2, SMIM14,
SLC12A2, TRIM52, P2RX6, AP1B1, KXD1, TMEM135, C8orf33, CBFA2T3, NHLRC1, RNF128, ATP5PO, CDK3, CTSH, GALT, IQCB1, TRIM33, CDKN2C, CAGE1, PARP16, GPI, TENM3, VNN3P, S100A11, CEP250, XIAP,
KRT15, PDCD2, URI1, DDR1, TMEM140, CES5A, NAE1, KDM7A, KATNBL1, DLX2, ARMC6, ZNF92, TYRO3, GBX1, GALC, FOXO3, ZNF414, MAPK6, GFAP, EPHB3, NEU3, RUVBL2, BEND6, KIAA1191, ARF6,
VPS72, CUL7, TRAV5, MAP3K21, VARS1, PLEKHG4, PLXNB1, MXD1, FAM234A, PRKCSH, ANAPC2, SLK, TMEM234, MISFA, ADAT2, VCPKMT, INHA, SLC25A5, FIGNL1, KDM3B, PREX1, TAF2, TOMM22, OBI1, FAF2,
MAP1S, REEP6, LATS1, BLOC1S1, GLE1, WASHC2C, LY6G5C, NSG2, POLR3C, KRTCAP2, ANKRD40, NEIL2, ALAD, TSSK6, HSPA1A, CACTIN, ZNF335, ATXN3, PPP2R5B, UROS, PAF1, NRP1, SRPK2, ENY2, SPI1,
PIGM, WDR38, CFAP298-TCP10L, YWHAZ, HIP1, ATP5PF, DHX37, SLC41A1, YJU2B, CDC5L, ENGASE, TARDBP, TMEM64, SLC35E2B, USP3, LCK, IFT46, SCAF8, ZC4H2, MRPL13, NOTUM, GOLT1A, SLC25A16, NUF2, AP2S1,
UBP1, TSSK3, DDOST, ENC1, IGLV1-51, CLK3, OGDHL, SLC9B2, RAB24, GPR158, SLU7, SLC40A1, DDX47, VDAC3, RGS10, SRSF3, ATP13A4, NDUFS2, DENND10, POLR1G, SFMBT1, GLUD1, ESYT1, AXIN1, ARHGEF10L,
ULK3, SMIM10L2A, MON1A, FBXW2, FXR2, NOMO1, SRRM1, PDCD6, ANKRA2, EBPL, LGR4, CCDC6, SOCS6, ATG16L2, ERCC4, SERP1, COA5, PRDX1, LIMCH1, TSC22D4, POLR2J3, MTHFD1L, CLDN1, SURF1, PIGV,
PABPC4, SNRNP27, PSORS1C1, GHDC, SOX9, WDR26, ANXA2R, CITED1, TMEM51, MAP3K10, NDUFA11, CKAP2L, FCHO1, NFYC, ARFGEF1, SACK1F, COX17, FAM20B, SERPINF2, TRIM46, UBE3D, ARID2, KLHDC3, HARBI1, PSME2,
TRGV3, FBXO24, LRRC4C, RPL6, IL18RAP, TRIP12, RCC2, ARHGAP33, CRELD1, SUPT4H1, POLR3D, KLHDC4, TIMM50, RPS3, HBS1L, BMI1, TMC6, ZNF10, PHF1, SNX17, CPQ, TAF1A, CAPN1, DCUN1D4, SAMD4B,
HSPB1, ZFYVE21, ATOSB, NIBAN1, ZCCHC14, EPS8L2, ARPC4-TTLL3, CIMIP5, FOXJ3, ZNF793, TNFRSF1A, SRCIN1, ANO9, HYPK, EME1, LTB4R2, DYRK2, LHFPL5, FAM43A, RIMKLB, NDUFA12, SMAD7, FOXQ1, ALDH9A1, ABHD5,
MYO15B, ARF5, GNAI2, NUP54, KLHL27, MED20, MOB1A, GPN3, AQR, TMEM230, MYCL, TMEM91, BLOC1S6, NCKAP1, THEM4, MKLN1, PIGL, RPL24, TMEM268, SLC30A9, CCDC77, PTP4A1, LRRC8D, ZNF107, EEF1B2,
TUBGCP6, ZYX, LRP2, BAIAP2L1, CPEB1, CLTB, TM4SF5, ITGA6, SOWAHC, PAWR, ZDHHC12, ELF3, PJA2, IL17D, ATRX, TXNL1, LMCD1, HDAC4, EGFL7, RASIP1, PURB, NAA60, AFAP1, FRS2, PREPL,
ZNF267, ST7L, JUP, TMX1, TRMT13, MTUS1, DOK6, ZNF398, RHBDD1, FUCA1, TSC22D2, RALA, ARX, BAZ2B, THAP12, AIG1, JOSD2, POLR3B, NIPAL3, LEMD2, SLC41A2, STAU1, CFAP52, FAM13A, TCF7L1,
CIB4, RARS1, COPA, HPS5, ACSS2, VPS13B, TERF2IP, GLCCI1, NFKBIA, AKAP11, SOCS1, USP33, TEAD3, PLAGL2, PEX3, B3GNT3, SGMS1, KYAT3, FAM161B, TUBA1B, BRF2, THOC1, GINS4, PXK, CDH24,
RASGRP2, JPT1, ZKSCAN1, ERCC5, CFAP251, NUDT3, PSMD1, ST3GAL1, SEPHS1, CCNI, PSMD11, EGLN1, TYW5, IGFALS, SPRY1, BCL9, STX8, PIGQ, AKR7A2, COX11, LRIF1, ADPRS, TMEM138, KIN, RGR,
LSM1, RNFT2, ZNF443, SGO1, RUFY4, SGO2, IMPA2, NFIB, SLC39A9, NLK, CYP2W1, TNFAIP2, U2AF1L4, PRR14L, ZNF384, CCRL2, BORCS5, GLRA1, CRTC2, CLCN7, ZNF225, SEH1L, TMEM108, PRMT7, ME1,
ATP6V1G2-DDX39B, DMAC2L, TBL1XR1, ZNRF1, PPP1R13L, C10orf143, NFKBIL1, VPS50, ZNF20, C19orf25, KLHL23, ANKRD54, SYS1, COX8A, CCT6A, ODF2, NCBP1, TRIP10, USP30, MYL12B, TMEM39A, CBLC, GSR, SLC1A4, PBK,
DNAAF11, DSP, RCOR2, ABCF1, TTLL1, PLOD3, XRN2, TRMO, PCIF1, RTF2, GNAS, HSPB6, KIF21A, LCN8, ARHGAP40, PDZD9, FBXO36, FGFR2, VPS37A, AAR2, COX15, BET1, LUC7L2, EHMT1, TCAIM,
CAMSAP1, TCIRG1, ATG9A, ABHD2, EXOSC3, SNX18, RNF34, YAF2, OTUD1, BLM, MAPK8IP2, ZDHHC3, NOL4L, CD300LG, SP140L, ZCCHC8, S1PR2, CACNA1D, CRIPT, AKAP1, EIF1AX, ZNF613, ERGIC3, WDCP, MBD1,
FMR1, OTUB1, TAF5L, GATAD1, ISL2, EPN1, SPRY4, NDOR1, PKN1, PLEKHG2, DENR, IL15RA, NTF3, BORCS7, ADAR, ADRM1, PTPN18, ARB2A, SMTN, ITPRIPL2, NRBP1, EP400P1, ANKRD36C, CRYZL1, CFAP276,
UTP11, COQ4, NFE2, UBQLN4, SH2D6, ZNF606, FHAD1, CCS, SUV39H2, COL4A6, CORO7, RND3, UBE2S, CHIT1, SLC20A2, ZNF624, BCKDHB, IBTK, SNX7, TSC2, SACM1L, ITM2A, SORT1, APP, EPHA2,
PPP6C, VEPH1, FAM227B, PHKB, HNRNPUL1, DNAL1, NPAT, UCHL5, HAP1, GUK1, GNL1, CD63, SNRPD1, SPATS2L, MAPKBP1, CYB5R4, PEPD, PRDM6, MYH9, KSR1, TMEM200A, ESRP2, SQSTM1, GALNT11, LCOR,
FASN, SLC38A1, MAST4, HERPUD2, METTL2B, B3GNT8, TYW3, MAN1A2, MPHOSPH9, EGLN3, CREM, VGF, GP6, ESAM, DNAAF3, SLC2A1, TNFRSF19, AGAP3, NCKAP5L, IST1, OLIG2, FAM234B, PPM1B, MRPL34, AP4M1,
RMND5B, STK35, PIP5KL1, HGH1, ERCC6L2, UNC80, UTP6, SPSB2, DGKZ, RNF138, PIM1, URB1, TRMT5, C2CD3, RUSC1, STMN1, PPM1A, FOXL1, HSPE1, RAD9A, CDK18, CLDN15, SRSF9, RAE1, SBF1,
NAPA, OSBP2, FAM117B, ZBTB8B, ALG1L1P, SNRPA1, DNM3, SLC2A4, C5AR1, LMO7, TMEM105, ANO8, TM2D3, RSRC2, TAOK3, NOL10, CLDN23, RUNDC3A, MYO15A, SCN4B, WDR90, PRKRIP1, CTXN2, PARN, SHFL,
ING2, P2RX5, ARMH3, DPY19L4, ZNF302, C11orf65, USE1, TMEM120A, LRRC71, RMI1, TAF15, SLC29A3, MCAM, VMA21, LNPEP, TRAPPC11, RERG, RAD51, EBAG9, KLKB1, SLC35D1, VPS53, C21orf91, NPRL2, SERTAD1,
HAUS5, VPS52, APOBEC3C, MED12L, TEAD2, MED9, BID, NEDD9, ARIH1, B4GALT5, BEST1, ZNF250, KRABD4, SLC25A30, CDK2AP1, JAK3, TSEN54, C20orf203, LOXL4, DEXI, INKA1, CCDC15, WDR46, GPR19, POLR2M,
PPARGC1A, FNIP2, STARD3, DCUN1D2, PBX2, ENTPD5, ZNF706, SLC44A1, TOMM34, GSTM3, HLA-DMA, SMIM12, CAPRIN1, MDM2, NPC1, STK4, ZNF615, APEH, MAPKAP1, FBXO32, PARPBP, LYST, GTF2H2C, PPIF, ERI1,
SPMIP8, METTL23, DYNC2I2, STKLD1, SBF2, HNRNPL, CAMTA1, MTDH, C18orf21, CNOT9, ZNF17, TMEM216, ZNF410, EIF3I, PGBD1, LRPAP1, HYCC1, PIP4K2B, DHRS7, GPR21, UNKL, KLF16, NQO1, BANP, RNF187,
NPLOC4, ARSG, CHCHD2, DOLPP1, SUMO1, UBE4A, AFG3L2, INPPL1, URM1, KRABD5, TBC1D19, PODXL2, OLFM1, KIAA1143, SLC35A3, CCDC71, ATP2B4, COMMD7, PRPSAP1, PRSS51, RHOBTB2, MRPS17, B9D1, TEX10, PRPF40A,
ZBTB37, DUSP6, CDK5RAP1, FARP1, ZNF281, ETFBKMT, METTL5, EPS8L3, ST6GALNAC6, YWHAG, ZNF575, GPR17, CNOT4, PPIP5K2, STN1, KRTDAP, RNASEH2B, SULF2, FOSL2, SCAP, KLF6, DNAJC5, GEMIN7, RPL29, PLCD1,
GYPE, C3orf86P, WDR12, UNC13A, FAM76A, BAZ1B, DDB1, MEN1, TRIM32, SLCO4C1, STOML2, COG2, COX7A2L, EAPP, AP1S1, SECTM1, CMTM3, CEBPA, ROBO3, PECR, SH2B2, PRPF31, WDR53, NIPAL1, FARP2
